positive regulation of tumor necrosis factor production
Mus musculus, Gene Ontology annotations

Any process that activates or increases the frequency, rate or extent of tumor necrosis factor production.

Identifier: GO:0032760
Synonyms: positive regulation of TNF production; positive regulation of TNF-alpha production; positive regulation of tumor necrosis factor-alpha production; up regulation of tumor necrosis factor production; up-regulation of tumor necrosis factor production; upregulation of tumor necrosis factor production
Parent terms: is a regulation of tumor necrosis factor production; is a positive regulation of tumor necrosis factor superfamily cytokine production
Regulates: positively regulates tumor necrosis factor production
Aspect: biological process
Evidence codes: IBA biological aspect of ancestor; IC inferred by curator; IDA direct assay; IEA electronic annotation; IGI genetic interaction; IMP mutant phenotype; ISO sequence orthology; ISS sequence or structural similarity

Genes annotated directly (68):
- Ager (advanced glycosylation end product-specific receptor): involved in, IGI with UniProtKB:P05067 (occurs in cerebral cortex) PMID:22406537
- Arid5a (AT-rich interaction domain 5A): involved in, IMP PMID:27671645
- Card9 (caspase recruitment domain family, member 9): acts upstream of or within, IMP (positively regulates tumor necrosis factor production) PMID:17187069
- Ccl19 (C-C motif chemokine ligand 19): involved in, IDA PMID:15845453
- Ccl3 (C-C motif chemokine ligand 3): involved in, IGI with Zfp36 PMID:21784977
- Ccr2 (C-C motif chemokine receptor 2): involved in, IMP PMID:18832716; ISO
- Ccr7 (C-C motif chemokine receptor 7): involved in, IC PMID:15845453
- Cd14 (CD14 antigen): acts upstream of or within, ISO | involved in, IMP PMID:8612135; ISO
- Cd209b (CD209b antigen): acts upstream of or within, IDA PMID:14707091
- Cd36 (CD36 molecule): acts upstream of or within, IMP (positively regulates tumor necrosis factor production) PMID:15690042; IMP (positively regulates tumor necrosis factor production) PMID:16061696
- Cd84 (CD84 antigen): involved in, IDA PMID:20628063
- Clec7a (C-type lectin domain family 7, member a): acts upstream of or within, IDA PMID:12719478; IDA PMID:14707091 | involved in, IMP (occurs in dendritic cell; part of cell activation; part of response to yeast) PMID:19136564; IEA; ISO
- Dhx9 (DExH-box helicase 9): involved in, ISS; ISO
- Fcer1g (Fc receptor, IgE, high affinity I, gamma polypeptide): acts upstream of or within, IMP PMID:10229794; IDA (positively regulates tumor necrosis factor production) PMID:14764707; IMP (positively regulates tumor necrosis factor production) PMID:14764707
- Fcgr1 (Fc receptor, IgG, high affinity I): involved in, IBA
- Fcgr2b (Fc receptor, IgG, low affinity IIb): involved in, IBA
- Fcgr3 (Fc receptor, IgG, low affinity III): acts upstream of or within, IMP PMID:10229794 | involved in, IBA
- Frmd8 (FERM domain containing 8): involved in, ISS; IEA
- Fzd5 (frizzled class receptor 5): involved in, IGI with ComplexPortal:CPX-1134, Wnt5a (occurs in cerebral cortex neuron; has input Tnf) PMID:21857966
- Havcr2 (hepatitis A virus cellular receptor 2): involved in, IMP PMID:18006747; IEA; ISO
- Hdac1 (histone deacetylase 1): involved in, IEA
- Hmgb1 (high mobility group box 1): involved in, IMP PMID:19264983; IMP PMID:19890330; IEA; ISO
- Hspb1 (heat shock protein family B (small) member 1): involved in, IDA PMID:12385642
- Hspd1 (heat shock protein 1 (chaperonin)): involved in, IEA
- Ifng (interferon gamma): involved in, IGI with Ifngr1 (occurs in glial cell) PMID:17255335; IDA PMID:1845803; IDA PMID:2502420; IGI with UniProtKB:P05067, UniProtKB:P49768 (occurs in microglial cell) PMID:26227742; 2 more
- Ifngr1 (interferon gamma receptor 1): involved in, IGI with UniProtKB:P01579 (occurs in glial cell) PMID:17255335
- Ighe (Immunoglobulin heavy constant epsilon): acts upstream of or within, IDA (positively regulates tumor necrosis factor production) PMID:14764707
- Il17a (interleukin 17A): acts upstream of or within, ISO
- Il1a (interleukin 1 alpha): acts upstream of, ISO
- Il33 (interleukin 33): acts upstream of, IDA (occurs in bone marrow macrophage) PMID:26936882 | acts upstream of or within, IDA (causally upstream of positive regulation of tumor necrosis factor production; occurs in bone marrow macrophage) PMID:26936882
- Isl1 (ISL1 transcription factor, LIM/homeodomain): involved in, IDA PMID:22727192
- Jak2 (Janus kinase 2): acts upstream of, IDA (part of defense response to symbiont) PMID:12426001 | involved in, IGI with Ifng (occurs in microglial cell) PMID:26227742
- Lbp (lipopolysaccharide binding protein): acts upstream of or within, IMP (positively regulates tumor necrosis factor production) PMID:12055258; ISO | involved in, IDA PMID:12932360; IMP PMID:24380872; IMP PMID:9338787; IEA; 1 more
- Lep (leptin): involved in, IDA PMID:9438411
- Lgals9 (lectin, galactose binding, soluble 9): involved in, IMP PMID:25158758
- Lpl (lipoprotein lipase): involved in, IGI with RNAcentral:URS00005C83FD_10090 (occurs in macrophage) PMID:22963823
- Lrrfip2 (leucine rich repeat (in FLII) interacting protein 2): acts upstream of or within, IDA PMID:19265123
- Ly96 (lymphocyte antigen 96): involved in, IMP PMID:24380872
- Mapkapk2 (MAP kinase-activated protein kinase 2): acts upstream of or within, IMP (occurs in macrophage; positively regulates tumor necrosis factor production) PMID:24020373
- Mavs (mitochondrial antiviral signaling protein): involved in, ISS; ISO
- Mmp8 (matrix metallopeptidase 8): involved in, IMP (occurs in microglial cell; part of positive regulation of neuroinflammatory response) PMID:25049354; ISO; IEA
- Myd88 (myeloid differentiation primary response gene 88): acts upstream of or within, IMP (positively regulates tumor necrosis factor production) PMID:10607756; IMP (positively regulates tumor necrosis factor production) PMID:11067888; IMP PMID:12719478; IGI with Ticam1 (positively regulates tumor necrosis factor production) PMID:12872135; 1 more
- Nfatc4 (nuclear factor of activated T cells, cytoplasmic, calcineurin dependent 4): acts upstream of or within, IMP (positively regulates tumor necrosis factor production) PMID:17242187
- Nod1 (nucleotide-binding oligomerization domain containing 1): acts upstream of or within, IGI with Nod2 (positively regulates tumor necrosis factor production) PMID:18261938; IMP (positively regulates tumor necrosis factor production) PMID:18261938 | involved in, ISO; IEA
- Nod2 (nucleotide-binding oligomerization domain containing 2): acts upstream of or within, IMP PMID:15220916; IDA (positively regulates tumor necrosis factor production) PMID:18261938; IGI with Nod1 (positively regulates tumor necrosis factor production) PMID:18261938; IMP (positively regulates tumor necrosis factor production) PMID:18261938; 1 more | involved in, ISO
- Nrdc (nardilysin convertase): acts upstream of, ISO
- Pik3r1 (phosphoinositide-3-kinase regulatory subunit 1): acts upstream of or within, IMP (positively regulates tumor necrosis factor production) PMID:17242187
- Plcg2 (phospholipase C, gamma 2): involved in, IMP (occurs in dendritic cell; part of cell activation; part of cellular response to lectin) PMID:19136564; IMP (occurs in macrophage; has input Tnf; part of macrophage activation involved in immune response) PMID:22041900
- Ptpn11 (protein tyrosine phosphatase, non-receptor type 11): involved in, IGI with Sirpa (occurs in macrophage; part of cellular response to lipopolysaccharide) PMID:17954568
- Ptprc (protein tyrosine phosphatase receptor type C): involved in, IGI with Ptprj (occurs in bone marrow macrophage) PMID:18249142
- Ptprj (protein tyrosine phosphatase receptor type J): involved in, IGI with Ptprc (occurs in bone marrow macrophage) PMID:18249142
- Ripk2 (receptor (TNFRSF)-interacting serine-threonine kinase 2): acts upstream of or within, IMP (positively regulates tumor necrosis factor production) PMID:11894098; IMP (positively regulates tumor necrosis factor production) PMID:18261938 | involved in, IMP PMID:21887730
- Sash3 (SAM and SH3 domain containing 3): acts upstream of or within, IMP (positively regulates tumor necrosis factor production) PMID:16227612
- Selenok (selenoprotein K): involved in, IMP (occurs in bone marrow macrophage; happens during regulation of calcium-mediated signaling; happens during positive regulation of defense response to virus by host) PMID:21220695
- Setd4 (SET domain containing 4): involved in, IDA PMID:31376731
- Sphk2 (sphingosine kinase 2): involved in, IMP PMID:17346996
- Spn (sialophorin): acts upstream of or within, IMP PMID:10899905; ISO
- Spon2 (spondin 2, extracellular matrix protein): acts upstream of or within, IDA (occurs in macrophage) PMID:14691481; IMP PMID:14691481
- Ticam1 (TIR domain containing adaptor molecule 1): acts upstream of or within, IMP (positively regulates tumor necrosis factor production) PMID:12855817; IDA (positively regulates tumor necrosis factor production) PMID:12872135; IGI with Myd88 (positively regulates tumor necrosis factor production) PMID:12872135; IMP (positively regulates tumor necrosis factor production) PMID:12872135
- Tirap (toll-interleukin 1 receptor (TIR) domain-containing adaptor protein): acts upstream of or within, IMP (positively regulates tumor necrosis factor production) PMID:15690042 | involved in, IMP PMID:12447442; IMP PMID:16301656; IBA; ISO
- Tlr1 (toll-like receptor 1): involved in, IMP PMID:12077222
- Tlr2 (toll-like receptor 2): acts upstream of or within, IMP (positively regulates tumor necrosis factor production) PMID:10549626; IMP (positively regulates tumor necrosis factor production) PMID:11067888; IMP PMID:12719478; IMP (positively regulates tumor necrosis factor production) PMID:15690042; 1 more | involved in, IDA PMID:15356140; IGI with ComplexPortal:CPX-1134 (occurs in mononuclear phagocyte; part of cellular response to amyloid-beta; has input UniProtKB:P01375) PMID:22198949; IGI with ComplexPortal:CPX-1134 (part of cellular response to amyloid-beta; occurs in macrophage) PMID:22198949; IGI with UniProtKB:P05067, UniProtKB:P49768 (occurs in bone marrow macrophage; occurs in hippocampal formation) PMID:22198949
- Tlr3 (toll-like receptor 3): acts upstream of or within, IMP PMID:17008311 | involved in, IDA PMID:15356140
- Tlr4 (toll-like receptor 4): acts upstream of or within, IMP (positively regulates tumor necrosis factor production) PMID:10549626; IMP (positively regulates tumor necrosis factor production) PMID:10607756; IMP (positively regulates tumor necrosis factor production) PMID:10623794; IMP (positively regulates tumor necrosis factor production) PMID:14691481; 1 more | involved in, IDA PMID:15356140; IEA; ISO
- Tlr9 (toll-like receptor 9): involved in, IDA PMID:15356140; IMP PMID:18931679
- Tyrobp (TYRO protein tyrosine kinase binding protein): involved in, IMP (part of response to axon injury; occurs in microglial cell; part of microglial cell activation involved in immune response) PMID:25690660
- Wnt5a (WNT family member 5A): involved in, IGI with ComplexPortal:CPX-1134, Fzd5 (occurs in cerebral cortex neuron; has input Tnf) PMID:21857966; IMP (occurs in cerebral cortex neuron; has input Tnf) PMID:21857966
- Zbtb20 (zinc finger and BTB domain containing 20): involved in, IDA PMID:23776228; IMP PMID:23776228

Genes annotated directly: involved in, ISO (24):
Abcc8, Akap12, App, Ccl4, Ccn1, Ccr5, Csf1r, Hdac2, Il18, Il6, Lilra5, Nucleolin, Oas1a, Oas1c, Oas1d, Oas1e, Oas1f, Oas1h, Ptafr, Pten, Stat3, Thbs1, Tnfrsf1a, Tnfrsf8

Genes annotated directly: involved in, ISS; IEA; ISO (5):
Rigi Clu Arhgef2 Ifih1 Arfgef2

Genes annotated directly: involved in, IEA; ISO (18):
Adam10 Adam17 C1qtnf4 Cd2 Cyba Ephb2 Fadd Il12b Il23a Mif Oas2 Oas3 Psen1 Pycard Ripk1 Syk Tgfb1 Twist1

Genes annotated directly: involved in, ISO; IEA (5):
Lrrk2 Btk Camp Cybb Ccl2
